Organism: Xenopus laevis
Source: Gene Ontology annotations
Aspect: biological process
Evidence codes: IEA electronic annotation

Genes annotated directly (1):
- abl1.S (ABL proto-oncogene 1, non-receptor tyrosine kinase S homeolog): acts upstream of or within, IEA

Further genes annotated to more specific terms (25):
- sbno2.L (strawberry notch homolog 2 L homeolog)
- cracr2a.S (calcium release activated channel regulator 2A S homeolog)
- masp2.S (MBL associated serine protease 2 S homeolog)
- prf1.L (perforin 1 L homeolog)
- rnf8.S (ring finger protein 8, E3 ubiquitin protein ligase S homeolog)
- cfb.S (complement factor B S homeolog)
- nbn.L (nibrin L homeolog)
- c8g.S (complement component 8, gamma polypeptide S homeolog)
- jagn1.L (jagunal homolog 1 L homeolog)
- fcn1.L (ficolin 1 L homeolog)
- sanbr.L (SANT and BTB domain regulator of CSR L homeolog)
- c3.L (complement C3 L homeolog)
- rnf8.L (ring finger protein 8, E3 ubiquitin protein ligase L homeolog)
- MGC130869.L (Putative ortholog of complement C1r subcomponent precursor (EC 3.4.21.41) (Complement component 1, r subcomponent), 1 of 1 L homeolog)
- masp1.S (MBL associated serine protease 1 S homeolog)
- rnf168.L (ring finger protein 168, E3 ubiquitin protein ligase L homeolog)
- cfb.L (complement factor B L homeolog)
- sbno2.S (strawberry notch homolog 2 S homeolog)
- c1s.L (complement C1s L homeolog)
- fcn1.S (ficolin 1 S homeolog)
- cybc1.L (cytochrome b-245 chaperone 1 L homeolog)
- colec11.L (collectin subfamily member 11 L homeolog)
- c2.L (complement C2 L homeolog)
- rab44.L (RAB44, member RAS oncogene family L homeolog)
- batf.L (basic leucine zipper transcription factor, ATF-like L homeolog)

GO term: immune effector process
Any process of the immune system that executes a component of an immune response. An effector immune process takes place after its activation.
Identifier: GO:0002252
Parent terms: is a immune system process
Child terms with annotated genes: cell activation involved in immune response (10); leukocyte mediated immunity (9); respiratory burst involved in defense response (1); complement activation (12); opsonization (1)
